Compound: LINSITINIB
Species: Homo sapiens
Database: DGIdb

Targets (5):
- IGF1R (insulin like growth factor 1 receptor): inhibitor; CIViC, CancerCommons, ChEMBL, ClearityFoundationClinicalTrial, GuideToPharmacology, MyCancerGenome, TALC, TTD, TdgClinicalTrial
- IGF2 (insulin like growth factor 2): CIViC
- INSR (insulin receptor): inhibitor; ChEMBL, GuideToPharmacology
- INSRR (insulin receptor related receptor): inhibitor; GuideToPharmacology
- PIK3CA (phosphatidylinositol-4,5-bisphosphate 3-kinase catalytic subunit alpha): JAX-CKB
